Gene set: abnormality of the calvaria
Species: Homo sapiens
Database: Harmonizome dataset HPO Gene-Disease Associations
Description: Abnormality of the calvaria, which is the roof of the skull formed by the frontal bone, parietal bones, and occipital bone. (Human Phenotype Ontology, HP_0002683)
Link: http://compbio.charite.de/hpoweb/showterm?id=HP:0002683
Set type: phenotype
Association: gene-phenotype associations by mapping disease genes to disease phenotypes
Measurement: association by data aggregation

Genes (515):
ABCC8, ABCC9, ABCD3, ACE, ACOX1, ACTB, ACTG1, ADAMTS10, ADAMTS2, ADAR, ADK, ADSL, AGA, AGT, AGTR1, AIP, AKT1, ALDH18A1, ALG1, ALMS1, ALPL, ALX1, ALX4, AMACR, AMER1,
ANKH, ANKRD11, ANTXR1, ARHGAP31, ARID1B, ARSB, ARVCF, ARX, ASPA, ASXL1, ATIC, ATP10A, ATP6V0A2, ATP7A, ATR, ATRIP, ATRX, B3GAT3, B3GLCT, BANF1, BLM, BMP1, BMP4, BMPER, BMS1,
BPNT2, BRAF, BRCA2, BRIP1, BRWD3, BUB1, BUB1B, BUB3, C12orf57, C2CD3, CA2, CAMKMT, CCBE1, CCDC22, CCDC8, CD96, CDC6, CDKL5, CDKN1C, CDT1, CEP152, CEP57, CHL1, CHRNA7, CHRNG,
CHST14, CITED2, CLCN7, CNTN1, CNTN4, COL10A1, COL11A1, COL11A2, COL18A1, COL1A1, COL1A2, COL2A1, COLEC11, COMT, COX4I2, CPAP, CRBN, CREBBP, CRPPA, CRTAP, CSF3R, CTNS, CTSD, CTSK, CUL7,
CYFIP1, CYP26B1, CYP27B1, CYP2R1, D2HGDH, DCHS1, DDR2, DDX59, DHCR24, DIS3L2, DLL3, DLX3, DMP1, DOCK6, DPM1, DPYS, DSE, DUOX2, DUOXA2, DYM, DYNC1H1, DYNC2H1, DYNC2I1, DYNC2I2, EBP,
EDA, EDA2R, EDAR, EDARADD, EFEMP2, EFNB1, EFTUD2, EHMT1, EOGT, EPHX1, ERCC1, ERCC2, ERCC4, ERCC5, ERCC6, ERCC8, ERF, ESCO2, ETFA, ETFB, ETFDH, FAM111A, FAM20C, FANCA, FANCB,
FANCC, FANCD2, FANCE, FANCF, FANCG, FANCI, FANCL, FANCM, FAT4, FBLN5, FBN1, FBN2, FBXL4, FERMT1, FGF10, FGFR1, FGFR2, FGFR3, FH, FIG4, FKBP10, FLII, FLNA, FLNB, FMR1,
FNBP4, FOXC1, FOXE1, FOXG1, FRAS1, FREM1, FREM2, FTO, FUCA1, GABRD, GATA1, GATA4, GATA5, GATA6, GCDH, GCK, GDF1, GJA1, GJA5, GJB6, GK, GLB1, GLI3, GNAS, GNE,
GNPAT, GNPTAB, GNPTG, GNS, GORAB, GP1BB, GPC6, GPX4, GRIA3, GRIP1, H19, HBA1, HBA2, HCFC1, HDAC4, HDAC6, HDAC8, HERC2, HES7, HESX1, HGSNAT, HHAT, HIRA, HMGA2, HNF1B,
HOXD13, HPGD, HRAS, HSD17B4, HSPG2, IDS, IDUA, IFIH1, IFITM5, IFT122, IFT140, IFT43, IFT80, IKBKG, IL11RA, INPPL1, INS, IRX5, ITCH, IYD, JAG1, KANSL1, KAT6B, KCNAB2, KCNJ1,
KCNJ11, KCNQ1OT1, KIF11, KIF1A, KIF22, KIF7, KIT, KLLN, KPTN, KRAS, LBR, LEMD3, LETM1, LFNG, LHX1, LHX3, LHX4, LIFR, LIG4, LMNA, LRP2, LRP4, LRP5, MAN1B1, MAN2B1,
MAP2K1, MAP2K2, MASP1, MBD5, MBTPS2, MECP2, MED12, MEGF8, MESP2, METTL23, MGAT2, MID1, MMP14, MMP2, MOCS1, MOCS2, MOGS, MPST, MSX2, MVK, MYCN, NAA10, NAGLU, NALCN, NBAS,
NDE1, NDN, NEK1, NELFA, NEU1, NFIX, NFKBIA, NIPBL, NKX2-1, NKX2-5, NOTCH1, NOTCH2, NPR2, NSD1, NSD2, NSUN2, OBSL1, OCA2, OCRL, OFD1, OPHN1, ORC1, ORC4, ORC6, P3H1,
PAFAH1B1, PALB2, PAX8, PCNT, PDE4D, PDHA1, PDHX, PEX1, PEX10, PEX11B, PEX12, PEX13, PEX14, PEX16, PEX19, PEX2, PEX26, PEX3, PEX5, PEX6, PEX7, PHEX, PHF6, PHGDH, PIEZO2,
PIGA, PIGL, PIGO, PIGT, PIGV, PIK3CA, PIK3R1, PIK3R2, PITX2, PLA2G6, PLOD2, PNPLA6, POLR1C, POLR1D, POR, POU1F1, PPIB, PPM1B, PQBP1, PRDM16, PREPL, PRKAR1A, PROP1, PSAT1, PTCH1,
PTCH2, PTDSS1, PTEN, PTH1R, PTHLH, PTPN11, PYCR1, RAB18, RAB23, RAB39B, RAB3GAP1, RAB3GAP2, RAD21, RAD51C, RAF1, RAI1, RB1, RBBP8, RBM10, RBM8A, RBPJ, RECQL4, REN, RETREG1, RMRP,
RNASEH2A, RNASEH2B, RNASEH2C, RNF216, RNU4ATAC, ROR2, RPS19, RPS6KA3, RUNX2, SAMHD1, SATB2, SC5D, SCARF2, SCN9A, SDHB, SDHC, SDHD, SEC23A, SETBP1, SETD5, SGSH, SH3PXD2B, SHANK3, SHOX, SIM1,
SIX6, SKI, SKIC3, SLC12A6, SLC17A5, SLC26A2, SLC26A4, SLC29A3, SLC2A10, SLC34A3, SLC35D1, SLC3A1, SLC5A5, SLX4, SMAD4, SMC1A, SMC3, SMOC1, SNAI2, SNAP29, SNRPN, SNX10, SOST, SOX2, SOX9,
SP7, SRCAP, SRD5A3, STAT3, STUB1, SUFU, TBC1D20, TBC1D7, TBCE, TBX1, TBX2, TBX4, TBX6, TBXAS1, TCF12, TCIRG1, TCOF1, TECPR2, TFAP2A, TFAP2B, TG, TGFB1, TGFBR1, TGFBR2, THRA,
THRB, TMCO1, TMEM216, TMEM70, TNFRSF11B, TNFSF11, TNXB, TPO, TRAF6, TREX1, TRHR, TRIM37, TRIP11, TRPS1, TRPV4, TSC1, TSC2, TSHB, TSHR, TWIST1, UBA1, UBE3A, UBE3B, UBR1, UFD1,
UPF3B, VDR, WASHC5, WDR19, WDR35, WNK1, WNT5A, WNT7A, YWHAE, ZBTB20, ZDHHC9, ZFPM2, ZIC2, ZMPSTE24, ZSWIM6
